positive regulation of innate immune response
Caenorhabditis elegans, Gene Ontology annotations

Any process that activates or increases the frequency, rate or extent of the innate immune response, the organism's first line of defense against infection.

Identifier: GO:0045089
Synonyms: up regulation of innate immune response; up-regulation of innate immune response; upregulation of innate immune response
Parent terms: is a positive regulation of response to biotic stimulus; is a positive regulation of defense response; is a positive regulation of response to external stimulus; is a regulation of innate immune response; is a positive regulation of immune response
Regulates: positively regulates innate immune response
Child terms with annotated genes: activation of innate immune response (2)
Aspect: biological process
Evidence codes: IBA biological aspect of ancestor; IMP mutant phenotype

Genes annotated directly (2):
- akir-1 (Akirin): involved in, IBA
- atf-7 (Transcription factor atf-7): involved in, IMP PMID:20369020

Further genes annotated to more specific terms (2):
Y17G9B.5, tomm-70
